positive regulation of calcium ion transport into cytosol
Rattus norvegicus, Gene Ontology annotations

Any process that increases the rate of the directed movement of calcium ions into the cytosol of a cell. The cytosol is that part of the cytoplasm that does not contain membranous or particulate subcellular components.

Identifier: GO:0010524
Parent terms: is a positive regulation of cytosolic calcium ion concentration; is a regulation of calcium ion transport into cytosol; is a positive regulation of calcium ion transmembrane transport
Regulates: positively regulates calcium ion transport into cytosol
Aspect: biological process
Evidence codes: IDA direct assay; IEA electronic annotation; IGI genetic interaction; IMP mutant phenotype; ISO sequence orthology

Genes annotated directly (12):
- Adcyap1r1 (ADCYAP receptor type I): involved in, IMP PMID:16401644
- Akap5 (A-kinase anchoring protein 5): involved in, IDA PMID:18381233
- Bak1 (BCL2-antagonist/killer 1): acts upstream of or within, ISO
- Bax (BCL2 associated X, apoptosis regulator): acts upstream of or within, ISO
- Bmp4 (bone morphogenetic protein 4): involved in, IMP PMID:20844246
- Cd4 (Cd4 molecule): involved in, IDA PMID:8959663
- Ffar1 (free fatty acid receptor 1): involved in, IMP PMID:15914509
- Gimap5 (GTPase, IMAP family member 5): involved in, IMP PMID:19007993
- Grin1 (glutamate ionotropic receptor NMDA type subunit 1): involved in, IGI with ComplexPortal:CPX-1134 (occurs in hippocampal neuron; positively regulates reactive oxygen species biosynthetic process) PMID:17308309
- Lhcgr (luteinizing hormone/choriogonadotropin receptor): involved in, IDA PMID:8187959
- Oga (O-GlcNAcase): involved in, IMP PMID:16107505
- Trpc3 (transient receptor potential cation channel, subfamily C, member 3): involved in, IEA; ISO

Genes annotated directly: involved in, ISO (5):
- Asph (aspartate-beta-hydroxylase)
- Cav1 (caveolin 1)
- P2rx4 (purinergic receptor P2X 4)
- P2rx7 (purinergic receptor P2X 7)
- Pla2g1b (phospholipase A2 group IB)
